GO0072089 stem cell proliferation
Mus musculus, miEAA, miRWalk GO mature

microRNAs (2):
mmu-miR-223-3p mmu-miR-15a-5p
